Organism: Homo sapiens
Source: Probes & Drugs

Targets (14):
- EPHB2 (EPH receptor B2): cellular pActivity 4.65
- ABL1 (ABL proto-oncogene 1, non-receptor tyrosine kinase): cellular pActivity 4.55
- MAPK8 (mitogen-activated protein kinase 8): cellular pActivity 4.63
- SIK1 (salt inducible kinase 1): cellular pActivity 7.14
- SIK2 (salt inducible kinase 2): cellular pActivity 7.05
- EPHA1 (EPH receptor A1): cellular pActivity 6.84
- EPHA4 (EPH receptor A4): cellular pActivity 5.8
- EPHB4 (EPH receptor B4): cellular pActivity 6.22
- EPHB1 (EPH receptor B1): cellular pActivity 6.2
- EPHB3 (EPH receptor B3): cellular pActivity 4.74
- EPHA2 (EPH receptor A2): cellular pActivity 5.68
- EPHA3 (EPH receptor A3): cellular pActivity 5.68
- GAK (cyclin G associated kinase): cellular pActivity 4.47
- SIK3 (SIK family kinase 3): cellular pActivity 7.75

Compound: MR22
